Set: Heart Failure
Species: Homo sapiens
Database: Enrichr library PhenGenI Association 2021
Set type: genes mapped to variants associated with a trait
Resource: https://www.ncbi.nlm.nih.gov/gap/phegeni

Genes (785):
LINC01139, FGGY, METTL21EP, RNA5SP173, CPM, LINC02817, BNIP3P1, AHCYL2, KDM4C, LINC00305, LINC00906, SSR1P2, PRL, PPP1R9B, RPF2P2, CASC15, INSIG2, EN1, CFAP61, LRRIQ3, SGCD, HAO2, CDKAL1, LINC00944, FHIT,
DRGX, ZPR1, DAP, RPL6P5, SNRPGP11, MIR552, ZC3H12C, ALDH1B1, TENM2, GJB6, RALYL, ANO4, MIR573, CDH8, STK32A, MRPS33P3, PTMAP5, CCN2, GRIN2A, GAP43, RPS29P4, MIR4280, POLK, SPOP, ARSG,
RNY4P16, PIGN, CDH7, TECRP2, COQ2, GNA15, MTPN, PLXDC2, PHLPP1, NFKB1, RPL19P2, KCNU1, FH, BSX, ADAMTS12, PPARGC1A, ZCCHC8, MPPE1P1, HMCN2, OTUD7A, SGCEP1, RPL30P9, PLCL2, SERF1AP1, ADTRP,
ATP9A, CAMTA1, TRIM33, COL5A1, UBA52P6, NMNAT2, RPL15P22, CA12, ATF6, FAM135B, NDUFA5P12, NDUFB10, ARHGAP15, PCNPP2, ATXN1, TMPRSS2, MAP1B, THAP12, LINC01101, MTRNR2L5, RNA5SP321, LINC00210, SUGP1, BNC2, TARDBPP2,
GPATCH2, PPP4R3A, PPP2R2B, BMP6, KIRREL3, LOC101927651, CELSR2, SIK3, GABRB2, BIN3-IT1, APOC1, ZNF706, MYRFL, SLC35B1, LOC101928404, ST13P20, HERPUD1, PROK2, DNAJA1P5, RPL6P2, TTC6, SULF2, TBC1D5, SOX1, LOC101927711,
DMRTA1, POU3F2, MUC16, CCDC167, CHCHD2P4, XXYLT1, SERAC1, LMNTD1, RASGEF1C, CEP85, LOC101928331, POM121L12, MC1R, ITPK1, ATP5MGP3, ABCA12, CABYRP1, MMP15, SEMA5B, CLU, LINC00923, RAP1BP2, PLAC8, NALCN, RPL12P40,
HNRNPA1P4, KATNBL1P4, PNPT1, NRBP1, BCRP2, RPL21P99, RPS6P20, MIR548F1, DCN, ANPEP, CDK5RAP3, ANKRD11, RPL27AP6, IRX2-DT, RPL28P3, RPS17P2, LYST, DOCK9, OR8B9P, PLSCR4, LINC01619, TNFRSF11A, RPL15P2, SLC36A1, URAHP,
FOXN3, NAMPTP1, VEGFC, SERPINE3, INHBA, GAPDHP71, NXPH2, PRRC2B, SHC4, MIR297, PCAT1, ARNT2, TUNAR, AK5, RNA5SP87, RIMS1, LOC100506457, SNRPBP1, GCKR, MIR4445, CLDN12, LINC00619, RPSAP29, CXCL1P1, CLEC14A,
MTCL1, SPATA8, GOT1, TSLP, UBE3D, SLC30A3, DRC4, CRYL1, USP7, RPS4XP19, ATP6V1G1P7, CICP17, AHR, SMYD3, EGR3, MIMT1, SERPINA13P, ICA1, RPL21P103, THAP6, HSPD1P17, NKAIN2, DOCK8-AS1, FGFR1OP2P1, HDGFL1,
LINC01565, KLK5, DLEU7, FOCAD, MIR4669, MTMR6, CDH11, PRELID2, MIR548AD, LINC00922, FBXO33, BMPER, RPL35P4, TMEM244, ZFAT, VSTM1, MT1HL1, TRIB1, TGFBR3, RPL8P4, PRPS1L1, DLG2, FTO, CARD6, SLC10A2,
HCFC2, EIF4HP1, EPHA8, KRT19P1, LINC00645, DGKZP1, MIR4703, CCDC190, FRMD6, RPS21P8, CENPC, APOB, LINC01508, LINC00898, MIR4679-1, C9orf72, SNORD3P3, TEX29, CFAP77, KCNMB2, SUMO2P6, APPBP2, CDH13, CCDC85A, MIR3610,
SFSWAP, PARVA, SYNJ2, SSMEM1, CCNJL, EMSY, SCP2D1, PSMC1P3, RPL21P50, LARGE1, NPM1P6, TTC39B, LINC00971, RPN1, RPL34P23, BIVM-ERCC5, EXOC5P1, TAC1, TPBG, RNA5SP356, LOC101928694, PSMC1P11, MIR548AB, BCHE, LINC00607,
TCP1P1, KBTBD8, VWA3B, RELCH, VN2R20P, FTH1P3, MIR4458, MIR4492, ASNS, KCNB1, MIR4462, BAZ1B, TDRD15, SOD3, HLX-AS1, FAM43A, SIPA1L3, LINC00963, POU2AF1, ADGRE5, MOB3B, CFAP418-AS1, DNAJB8, PRDM7, PTPRU,
FBXO8, HSPA12A, ATP6V1G1P2, ATP11AUN, TMEM74, SUMO2P5, CHRNA6, MRPS36P5, ARVCF, CABIN1, RANBP17, SLC24A3, LOC100129620, C1QTNF6, SLC35F1, TUBAP1, JADE2, GLI3, RNU7-6P, MIR620, KCNQ3, NAP1L1P1, ODAPH, MECOM, PIGAP1,
RPS20P30, TARID, SLC12A1, RORB, ADIPOQ-AS1, USP22, PLCG1, GUCY1A2, CMTM7, GNAI1, ZBTB40, RPL6P18, HIGD1AP2, C7, PAPPA, NIPAL4, RGS5, ABHD5, LINC01247, NKX2-3, PIWIL1, GPM6A, LINC01029, C1orf226, HCP5,
RPS6P21, HMGN2P30, ERICH3, PRTFDC1, BIVM, FIG4, CAPN13, SRFBP1, RNA5SP271, NCOA7, RPUSD4, ROR1, FAM170A, NVL, RPL7AP69, ANK2, BTBD3, FAR2, SEMA5A, CEP295, MAML2, CSF3R, ARF4P5, TERF1P3, RPL39P27,
MIR548AG1, SLC6A19, TBC1D27P, PPP2R5A, C1orf94, INHBA-AS1, SRSF10P2, CHRM1, RPS27AP16, KRT8P21, OR8A2P, LMTK1, ITPR1, RPS20P14, MARK2P15, CMC1, CELF2, ATP6V1G1P5, KRT8P1, YWHAQP9, EIF4A1P12, TMEM68, IFRD1, MAML3, C14orf132,
TEAD4, HMGB1P47, CRNKL1, SYCP1, ERCC6L2-AS1, MIR924HG, ZMAT3, SMCO4, HCFC2P1, DLGAP1, RGS4, MIR147A, RPL7P45, UPB1, ALG1L1P, PLPP7, THEMIS3P, MTND5P4, NAALADL2, CYRIA, AARD, SLC39A8, KIAA1217, SNORD138, SPEN,
ZFHX3, KLK4, RPL21P71, MTND2P7, RPL35AP15, TLR4, RPS23P3, CERT1, NLRP9, SH2D1B, RSL24D1, PTPRG, IGF2BP2, RNA5SP170, NALF1, RAD17P1, PABPC1P11, RPL23AP69, MIR5579, CPA2, RPL3P4, RNA5SP353, FARS2, NAP1L4P3, SDF2L1,
DCLK2, LINC01019, CDH15, OSTF1P1, KRT18P63, BRINP1, LINC02915, ERC2, LRFN5, SLC25A1P5, TPT1P9, UPK2, IZUMO3, E2F3, COL11A1, LPL, HIVEP1, AKAP7, GPR6, ELAVL2, CDK14, LINC00877, RPL7P6, CDH2, PTPRD,
MYO16, KIAA0040, ADCY9, CNOT2, CDK10, RPS2P21, MN1, RPL26P3, RNA5SP404, SYNJ2-IT1, EOMES, CATSPER4, EMC2, FGF14, NHLH2, ECI2, SYT8, LINC00673, TRP-TGG2-1, NTMT1, BRINP3, USP29, TBX3, MIR548AE1, TNS1,
SLC25A5P2, DCBLD1, CD3E, DUT, NASPP1, CTNNA3, TPD52, DICER1, CFAP65, RPL23AP54, SLC3A2, APOOP5, MIR4289, AADACL2, ATP2B1, RPL21P46, LOXL4, YDJC, HNRNPA3P1, LOC102723368, KRT74, RPL36P6, RBBP6P1, HSD52, LRATD2,
RPS15P6, PF4, ZNF608, LIG4, PA2G4P2, THAP12P4, ACO1, GRHL1, ZNF618, PPP1R3C, GYPC, RPS2P38, ATE1, LIPC, LINC00841, HDAC9, EGFLAM, AGPAT4-IT1, GLRXP2, RPS27P21, MPPED2, LSM3P2, FGF5, CACUL1, CH25H,
CFAP20, SLITRK3, GAPDHP28, RPS23P4, TBX5-AS1, IGSF21, HTR1A, ZCCHC2, ACTL8, RPL29P27, CISTR, HAPSTR1, GRID2, CDC14C, LOC101926942, FERD3L, PSMC1, LRRC69, PUS7P1, ARHGEF28, LRIG3, EIF4EBP2P3, RPSAP50, CXCL12, ETAA1,
RNA5SP73, RPS6KA2, HIBADH, CETP, EFEMP1, LINC00861, HOXC13-AS, CASQ2, CNGB3, PNP, CDC42BPA, RNASE10, GLI2, LINC01254, CHRM2, AKR1B1P6, LINC00290, LCLAT1, LIFR, TUBA3GP, NUFIP1P1, NLRP4, RANP6, CDK15, CACNA2D3,
SRIP1, LARP1BP1, SORCS1, RNU7-2P, GPR39, HMGCR, SLC25A46, MIR4472-2, ANKRD6, RPL36AP39, NCS1, PSIP1P1, CCDC91, CNTN5, CDH10, RCL1, GNG5P5, CYP51A1P1, MIR8062, CACYBPP2, PGBD3P4, ERICH3-AS1, ASS1P10, DUSP10, FN1,
ANXA1, STRN3, PITX2, GNPATP, MCPH1, STXBP5, MIR216B, RNA5SP208, CPNE7, HMGN2P8, AASDHPPT, TRAPPC11, CD74, SOX9, IQSEC3, PRR16, KRT72, SBF1P1, LINC01249, STXBP6, POLR1F, CAPZA3, PTGIS, TDRD3, TUBGCP3,
BIN1, RPL23AP81, MX1, POC5, BDP1P, ADGRL1, DOCK8, RPL32P25, LINC02961, RGS3, L3MBTL3, PRKN, DBN1, SCIN, DNAH2, ADAM19, LIFR-AS1, PLSCR5, COTL1P1, VWC2, PA2G4P3, LACC1, LINC02694, LINC01248, RPL21P41,
PRDM8, PYROXD2, LINC01563, LAMC3, UBE2V2P3, PTHLH, NEK7, LPIN3, KRT8P42, RPL13AP24, NEDD4, SPCS3, TCF7L2, DPP6, ROPN1B, ENPP1, RTN3P1, DUXAP2, MAT2B, EEFSEC, SRRM1P2, SPOCK3, ZFYVE9P2, BCL3, ISCA1P1,
RNU7-51P, ACTR3B, BMAL1, ADGRE1, USP3, STAMBPL1, MIR3194, MALRD1, RYR2, TRAPPC9, RELN, TECRL, MIR138-1, GABRP, RNA5SP224, MTUS2, SDK1, SILC1, RNF217-AS1, MYO5A, HS3ST4, RPL34P26, RNA5SP450, HESX1, MIR3201,
MIR5186, HNRNPA1P74, RPS15AP34, NALF1-IT1, ATP6V1G3, ZFP64, ST8SIA2, ARL6IP1P3, DISP3, MATN1, IMMP2L, CTAGE11P, FTLP18, RPL21P43, RHBDL1, NTM, GPR137C, GRIN2B, MKNK2P1, SHB, LOC102724404, RPL10AP9, MIR492, PLSCR2, IFNK,
FADS1, SUGCT, TRPA1, MIR3122, RPS7P6, DOCK2, FBXL7, OSM, LINC02914, CARTPT
